Organism: Homo sapiens
Source: DisGeNET, all sources
Class: Neoplastic Process

Score below 0.1, mostly text-mined (13):
CYP19A1, PLIN2, STS, GHRH, GHRHR, HSPD1, KDR, PPARG, RARRES1, SLC5A5, SLC6A6, VEGFA, MIR126

Disease: Placental Choriocarcinoma
UMLS: C0855173
